Organism: Homo sapiens
Source: Harmonizome dataset Reactome Pathways 2014
Set type: pathway

Genes (79):
APOB, ATP2A1, ATP2A2, ATP2A3, ATP2B1, ATP2B2, ATP2B3, ATP2B4, FGR, GNAS, GNB1, GNB2, GNB3, GNB4, GNB5, GNG10, GNG11, GNG12, GNG13, GNG2, GNG3, GNG4, GNG5, GNG7, GNG8,
GNGT1, GNGT2, GUCY1A1, GUCY1A2, GUCY1B1, GUCY1B2, IRAG1, ITPR1, ITPR2, ITPR3, KCNMA1, KCNMB1, KCNMB2, KCNMB3, KCNMB4, LRP8, MAPK14, NOS1, NOS2, NOS3, ORAI1, P2RX1, PDE10A, PDE11A, PDE1A,
PDE1B, PDE2A, PDE3A, PDE3B, PDE5A, PDE9A, PECAM1, PLA2G4A, PPP2CA, PPP2CB, PPP2R1A, PPP2R1B, PPP2R5A, PPP2R5B, PPP2R5C, PPP2R5D, PPP2R5E, PRKG1, PRKG2, PTGIR, PTPN11, PTPN6, SLC8A1, SLC8A2, SLC8A3,
STIM1, TRPC3, TRPC6, TRPC7

Gene list: Platelet homeostasis
Link: http://www.reactome.org/PathwayBrowser/#/R-HSA-418346
